melanin metabolic process
Candida albicans SC5314, Gene Ontology annotations

The chemical reactions and pathways involving melanins, pigments largely of animal origin. High molecular weight polymers of indole quinone, they are irregular polymeric structures and are divided into three groups: allomelanins in the plant kingdom and eumelanins and phaeomelanins in the animal kingdom.

Identifier: GO:0006582
Synonyms: melanin metabolism
Parent terms: is a phenol-containing compound metabolic process; is a secondary metabolic process; is a pigment metabolic process
Aspect: biological process
Evidence codes: IEA electronic annotation

Genes annotated directly (1):
- TPK1 (cAMP-dependent protein kinase catalytic subunit TPK1): acts upstream of or within, IEA
